Organism: Rattus norvegicus
Source: Gene Ontology annotations
Aspect: biological process
Evidence codes: ISO sequence orthology

Genes annotated directly (1):
- Xcl1 (X-C motif chemokine ligand 1): involved in, ISO

GO term: negative regulation of T-helper 1 cell activation
Any process that stops, prevents or reduces the frequency, rate or extent of T-helper 1 cell activation.
Identifier: GO:2000518
Synonyms: negative regulation of Th1 cell activation
Parent terms: is a negative regulation of CD4-positive, alpha-beta T cell activation; is a regulation of T-helper 1 cell activation
Regulates: negatively regulates T-helper 1 cell activation
